Organism: Homo sapiens
Source: miEAA, GO Annotations indirect mature

microRNAs (24):
hsa-miR-1260b, hsa-miR-6511b-3p, hsa-miR-5684, hsa-miR-766-5p, hsa-miR-526b-5p, hsa-miR-6892-3p, hsa-miR-551b-5p, hsa-miR-96-3p, hsa-miR-6511a-3p, hsa-miR-4433b-5p, hsa-miR-4469, hsa-miR-642a-5p, hsa-miR-196a-5p, hsa-miR-1224-3p, hsa-miR-2681-3p, hsa-miR-532-3p, hsa-miR-375-3p, hsa-miR-1260a, hsa-miR-4768-3p, hsa-miR-6750-3p, hsa-miR-4433a-3p, hsa-miR-2276-5p, hsa-miR-4496, hsa-miR-335-5p

microRNA set: ADP transmembrane transporter activity (GO:0015217)
